# pulmonary valve stenosis

Organism: Homo sapiens
Source: Alliance of Genome Resources disease annotations
Evidence codes: IAGP association of genotype and phenotype

The pathologic narrowing of the orifice of the PULMONARY VALVE. This lesion restricts blood outflow from the RIGHT VENTRICLE to the PULMONARY ARTERY. When the trileaflet valve is fused into an imperforate membrane, the blockage is complete.

Associated genes (3):
- IGFBP7 (insulin like growth factor binding protein 7): implicated, IAGP
- MGP (matrix Gla protein): implicated, IAGP PMID:9916809; IAGP
- SOS1 (SOS Ras/Rac guanine nucleotide exchange factor 1): implicated, IAGP PMID:17143285

Further genes annotated to more specific terms (31):
- DNAH5 (dynein axonemal heavy chain 5)
- NTF3 (neurotrophin 3)
- MTHFD1 (methylenetetrahydrofolate dehydrogenase, cyclohydrolase and formyltetrahydrofolate synthetase 1)
- TBX1 (T-box transcription factor 1)
- GJA5 (gap junction protein alpha 5)
- MTHFR (methylenetetrahydrofolate reductase)
- PTPN11 (protein tyrosine phosphatase non-receptor type 11)
- GATA5 (GATA binding protein 5)
- RAF1 (Raf-1 proto-oncogene, serine/threonine kinase)
- PHC1 (polyhomeotic homolog 1)
- BRAF (B-Raf proto-oncogene, serine/threonine kinase)
- TBX20 (T-box transcription factor 20)
- GATA4 (GATA binding protein 4)
- FGF8 (fibroblast growth factor 8)
- BMP10 (bone morphogenetic protein 10)
- JAG1 (jagged canonical Notch ligand 1)
- NF1 (neurofibromin 1)
- GJA1 (gap junction protein alpha 1)
- DOCK1 (dedicator of cytokinesis 1)
- HEY2 (hes related family bHLH transcription factor with YRPW motif 2)
- ZFPM2 (zinc finger protein, FOG family member 2)
- MKS1 (MKS transition zone complex subunit 1)
- CITED2 (Cbp/p300 interacting transactivator with ED-rich tail 2)
- NRP1 (neuropilin 1)
- NKX2-5 (NK2 homeobox 5)
- HIRA (histone cell cycle regulator)
- INVS (inversin)
- FLT4 (fms related receptor tyrosine kinase 4)
- CFC1B (cryptic, EGF-CFC family member 1B)
- POPDC1 (popeye domain cAMP effector 1)
- GATA6 (GATA binding protein 6)

Identifier: DOID:6420
Synonyms: Pulmonary Stenose; pulmonary stenoses; Pulmonary Stenosis; Pulmonary Valve Stenoses; Pulmonic Stenoses; pulmonic stenosis
Parent terms: is a pulmonary valve disease; is a Ventricular Outflow Obstruction
Child terms with annotated genes: Watson syndrome (1); Noonan syndrome with multiple lentigines (3); tetralogy of Fallot (28)
